Disease: type 1 diabetes mellitus 5
Species: Danio rerio
Database: Alliance of Genome Resources disease annotations
Description: A type 1 diabetes mellitus that has material basis in mutation of the SUMO4 gene on chromosome 6q25.1.
Identifier: DOID:0110744
Synonyms: IDDM5; insulin-dependent diabetes mellitus 5; T1D5
Parent terms: is a type 1 diabetes mellitus
Evidence codes: IEA electronic annotation

Associated genes (1):
- sumo2b (small ubiquitin like modifier 2b): implicated via orthology, IEA based on SUMO4 (Hsa)
